Organism: Mus musculus
Source: Gene Ontology annotations
Aspect: biological process
Evidence codes: IEA electronic annotation; IMP mutant phenotype; ISO sequence orthology; ISS sequence or structural similarity

Genes annotated directly (6):
- Chrnb2 (cholinergic receptor nicotinic beta 2 subunit): acts upstream of or within, IMP (negatively regulates action potential) PMID:15456819
- Cnr1 (cannabinoid receptor 1): involved in, ISO
- Cnr2 (cannabinoid receptor 2): involved in, ISO
- Hcn1 (hyperpolarization activated cyclic nucleotide gated potassium channel 1): involved in, ISO; IEA
- Scn9a (sodium channel, voltage-gated, type IX, alpha): involved in, ISO
- Sumo1 (small ubiquitin-like modifier 1): involved in, ISS; ISO

Further genes annotated to more specific terms (6):
- Pyy (peptide YY)
- Bin1 (bridging integrator 1)
- Gpr35 (G protein-coupled receptor 35)
- Kcnc4 (potassium voltage gated channel, Shaw-related subfamily, member 4)
- Npy2r (neuropeptide Y receptor Y2)
- Cntnap2 (contactin associated protein-like 2)

GO term: negative regulation of action potential
Any process that stops, prevents, or reduces the frequency, rate or extent of action potential creation, propagation or termination. This typically occurs via modulation of the activity or expression of voltage-gated ion channels.
Identifier: GO:0045759
Synonyms: down regulation of action potential; down-regulation of action potential; downregulation of action potential
Parent terms: is a negative regulation of biological process; is a regulation of action potential
Regulates: negatively regulates action potential
Child terms with annotated genes: negative regulation of ventricular cardiac muscle cell action potential (1); negative regulation of neuronal action potential (5)
